Organism: Caenorhabditis elegans
Source: Gene Ontology annotations
Aspect: cellular component
Evidence codes: IBA biological aspect of ancestor

Genes annotated directly (1):
- epc-1 (Enhancer of polycomb-like protein): part of, IBA

GO term: piccolo histone acetyltransferase complex
A heterotrimeric H4/H2A histone acetyltransferase complex with a substrate preference of chromatin over free histones. It contains a subset of the proteins found in the larger NuA4 histone acetyltransferase complex; for example, the S. cerevisiae complex contains Esa1p, Yng2p, and Epl1p.
Identifier: GO:0032777
Parent terms: is a protein-containing complex
